# hypomyelinating leukodystrophy 3

Organism: Saccharomyces cerevisiae S288C
Source: Alliance of Genome Resources disease annotations
Evidence codes: IEA electronic annotation

A hypomyelinating leukodystrophy characterized by autosomal recessive inheritance of early infantile onset of global developmental delay, lack of development, lack of speech acquisition, and peripheral spasticity associated with decreased myelination in the central nervous system that has material basis in homozygous mutation in the AIMP1 gene on chromosome 4q24.

Associated genes (1):
- ARC1 (Arc1p): implicated via orthology, IEA based on AIMP1 (Hsa)

Identifier: DOID:0060790
Synonyms: HLD3; leukodystrophy, hypomyelinating, 3; Pelizaeus-Merzbacher-like disease, autosomal recessive, 2; Pelizaeus-Merzbacher-like disease due to AIMP1 mutation; perinatal sudanophilic leukodystrophy
Parent terms: is a autosomal recessive disease; is a hypomyelinating leukodystrophy
